negative regulation of double-strand break repair
Macaca mulatta, Gene Ontology annotations

Any process that stops, prevents or reduces the frequency, rate or extent of double-strand break repair.

Identifier: GO:2000780
Parent terms: is a negative regulation of DNA repair; is a regulation of double-strand break repair
Regulates: negatively regulates double-strand break repair
Child terms with annotated genes: negative regulation of double-strand break repair via homologous recombination (24); negative regulation of double-strand break repair via nonhomologous end joining (6)
Aspect: biological process
Evidence codes: IEA electronic annotation

Genes annotated directly (1):
- RNF169 (ring finger protein 169): involved in, IEA

Further genes annotated to more specific terms (30):
- KLHL15 (kelch like family member 15)
- CYREN (cell cycle regulator of NHEJ)
- PARPBP (PARP1 binding protein)
- MAD2L2 (mitotic arrest deficient 2 like 2)
- ABL1 (ABL proto-oncogene 1, non-receptor tyrosine kinase)
- RIF1 (replication timing regulatory factor 1)
- HELB (DNA helicase B)
- AUNIP (aurora kinase A and ninein interacting protein)
- TP53BP1 (tumor protein p53 binding protein 1)
- MRE11 (MRE11 homolog, double strand break repair nuclease)
- RADX (RPA1 related single stranded DNA binding protein, X-linked)
- CGAS (cyclic GMP-AMP synthase)
- FIRRM (FIGNL1 interacting regulator of recombination and mitosis)
- SENP3 (SUMO specific peptidase 3)
- FBH1 (F-box DNA helicase 1)
- PLK1 (polo like kinase 1)
- SHLD1 (shieldin complex subunit 1)
- LOC114678803
- C1QBP (complement C1q binding protein)
- KAT5 (lysine acetyltransferase 5)
- HSF1 (heat shock transcription factor 1)
- KMT5A (lysine methyltransferase 5A)
- SMCHD1 (structural maintenance of chromosomes flexible hinge domain containing 1)
- MAGEF1 (MAGE family member F1)
- POLQ (DNA polymerase theta)
- ERCC6 (ERCC excision repair 6, chromatin remodeling factor)
- UBQLN4 (ubiquilin 4)
- FIGNL1 (fidgetin like 1)
- FANCB (FA complementation group B)
- HMGA2 (high mobility group AT-hook 2)
